Organism: Mus musculus
Source: MSigDB 2026.2.Mm, BioCarta pathways

Members (6):
- Egf (epidermal growth factor)
- Egfr (epidermal growth factor receptor)
- Hgs (HGF-regulated tyrosine kinase substrate)
- Pp2d1 (protein phosphatase 2C-like domain containing 1)
- Tfrc (transferrin receptor)
- Trf (transferrin)

Set: BIOCARTA_EEA1_PATHWAY
The role of FYVE-finger proteins in vesicle transport
